PMC4496176-oncotarget-06-8687-s002.xls-breast down-regulated-Unnamed 105
Homo sapiens, Enrichr library Rummagene signatures

Study: PMC4496176
Set type: gene sets mined from supplementary tables of open-access papers
Resource: https://rummagene.com/

Labelled down (122):
- ALCAM (activated leukocyte cell adhesion molecule)
- CADM1 (cell adhesion molecule 1)
- CADM3 (cell adhesion molecule 3)
- CD2 (CD2 molecule)
- CD22 (CD22 molecule)
- CD226 (CD226 molecule)
- CD274 (CD274 molecule)
- CD276 (CD276 molecule)
- CD28 (CD28 molecule)
- CD34 (CD34 molecule)
- CD4 (CD4 molecule)
- CD40 (CD40 molecule)
- CD40LG (CD40 ligand)
- CD6 (CD6 molecule)
- CD80 (CD80 molecule)
- CD86 (CD86 molecule)
- CD8A (CD8 subunit alpha)
- CD99 (CD99 molecule (Xg blood group))
- CDH1 (cadherin 1)
- CDH15 (cadherin 15)
- CDH2 (cadherin 2)
- CDH3 (cadherin 3)
- CDH4 (cadherin 4)
- CDH5 (cadherin 5)
- CLDN1 (claudin 1)
- CLDN10 (claudin 10)
- CLDN11 (claudin 11)
- CLDN14 (claudin 14)
- CLDN15 (claudin 15)
- CLDN16 (claudin 16)
- CLDN17 (claudin 17)
- CLDN18 (claudin 18)
- CLDN19 (claudin 19)
- CLDN2 (claudin 2)
- CLDN20 (claudin 20)
- CLDN23 (claudin 23)
- CLDN3 (claudin 3)
- CLDN4 (claudin 4)
- CLDN5 (claudin 5)
- CLDN6 (claudin 6)
- CLDN7 (claudin 7)
- CLDN8 (claudin 8)
- CLDN9 (claudin 9)
- CNTN1 (contactin 1)
- CNTN2 (contactin 2)
- CNTNAP1 (contactin associated protein 1)
- CNTNAP2 (contactin associated protein 2)
- CTLA4 (cytotoxic T-lymphocyte associated protein 4)
- ESAM (endothelial cell adhesion molecule)
- F11R (F11 receptor)
- GLG1 (golgi glycoprotein 1)
- HLA-DMA (major histocompatibility complex, class II, DM alpha)
- HLA-DMB (major histocompatibility complex, class II, DM beta)
- HLA-DOA (major histocompatibility complex, class II, DO alpha)
- HLA-DOB (major histocompatibility complex, class II, DO beta)
- HLA-DQA1 (major histocompatibility complex, class II, DQ alpha 1)
- HLA-DQA2 (major histocompatibility complex, class II, DQ alpha 2)
- HLA-DRA (major histocompatibility complex, class II, DR alpha)
- HLA-DRB1 (major histocompatibility complex, class II, DR beta 1)
- HLA-DRB3 (major histocompatibility complex, class II, DR beta 3)
- HLA-DRB4 (major histocompatibility complex, class II, DR beta 4)
- HLA-DRB5 (major histocompatibility complex, class II, DR beta 5)
- ICAM1 (intercellular adhesion molecule 1)
- ICAM2 (intercellular adhesion molecule 2)
- ICOS (inducible T cell costimulator)
- ICOSLG (inducible T cell costimulator ligand)
- ITGA4 (integrin subunit alpha 4)
- ITGA6 (integrin subunit alpha 6)
- ITGA8 (integrin subunit alpha 8)
- ITGA9 (integrin subunit alpha 9)
- ITGAL (integrin subunit alpha L)
- ITGAM (integrin subunit alpha M)
- ITGAV (integrin subunit alpha V)
- ITGB1 (integrin subunit beta 1)
- ITGB2 (integrin subunit beta 2)
- ITGB7 (integrin subunit beta 7)
- JAM2 (junctional adhesion molecule 2)
- JAM3 (junctional adhesion molecule 3)
- L1CAM (L1 cell adhesion molecule)
- MADCAM1 (mucosal vascular addressin cell adhesion molecule 1)
- MAG (myelin associated glycoprotein)
- MPZ (myelin protein zero)
- MPZL1 (myelin protein zero like 1)
- NCAM1 (neural cell adhesion molecule 1)
- NCAM2 (neural cell adhesion molecule 2)
- NECTIN1 (nectin cell adhesion molecule 1)
- NECTIN2 (nectin cell adhesion molecule 2)
- NECTIN3 (nectin cell adhesion molecule 3)
- NEGR1 (neuronal growth regulator 1)
- NEO1 (neogenin 1)
- NFASC (neurofascin)
- NLGN1 (neuroligin 1)
- NLGN2 (neuroligin 2)
- NLGN3 (neuroligin 3)
- NLGN4X (neuroligin 4 X-linked)
- NLGN4Y (neuroligin 4 Y-linked)
- NRCAM (neuronal cell adhesion molecule)
- NRXN1 (neurexin 1)
- NRXN2 (neurexin 2)
- NRXN3 (neurexin 3)
- OCLN (occludin)
- PDCD1 (programmed cell death 1)
- PDCD1LG2 (programmed cell death 1 ligand 2)
- PECAM1 (platelet and endothelial cell adhesion molecule 1)
- PTPRC (protein tyrosine phosphatase receptor type C)
- PTPRF (protein tyrosine phosphatase receptor type F)
- PTPRM (protein tyrosine phosphatase receptor type M)
- PVR (PVR cell adhesion molecule)
- SDC1 (syndecan 1)
- SDC2 (syndecan 2)
- SDC3 (syndecan 3)
- SDC4 (syndecan 4)
- SELE (selectin E)
- SELL (selectin L)
- SELP (selectin P)
- SELPLG (selectin P ligand)
- SIGLEC1 (sialic acid binding Ig like lectin 1)
- SIGLEC24P (sialic acid binding Ig like lectin 24, pseudogene)
- SIGLECL1 (SIGLEC family like 1)
- SPN (sialophorin)
- VCAM1 (vascular cell adhesion molecule 1)
- VCAN (versican)
